Organism: Saccharomyces cerevisiae S288C
Source: Gene Ontology annotations
Aspect: cellular component
Evidence codes: IBA biological aspect of ancestor; IEA electronic annotation; IPI physical interaction

Genes annotated directly (4):
- SEC62: part of, IPI with SEC63 PMID:2000150; IPI PMID:20826819
- SEC63: part of, IPI with SEC62 PMID:2000150; IPI PMID:20826819; IBA
- SEC66: part of, IPI PMID:20826819; IPI with SEC63 PMID:8257795; IEA; IBA
- SEC72: part of, IPI PMID:20826819; IPI with SEC63 PMID:8051213

GO term: Sec62/Sec63 complex
A protein complex involved in the posttranslational targeting of proteins to the ER. In yeast, it is a tetrameric complex consisting of Sec62p, Sec63p, Sec71p and Sec72p.
Identifier: GO:0031207
Synonyms: ER protein translocation subcomplex; Sec62/63 complex
Parent terms: is a membrane protein complex; is a endoplasmic reticulum protein-containing complex; part of endoplasmic reticulum Sec complex
